Organism: Rattus norvegicus
Source: Gene Ontology annotations
Aspect: biological process
Evidence codes: ISO sequence orthology

Genes annotated directly (1):
- Insr (insulin receptor): involved in, ISO

Further genes annotated to more specific terms (8):
- Gdf9 (growth differentiation factor 9)
- Mfn2 (mitofusin 2)
- Nr5a1 (nuclear receptor subfamily 5, group A, member 1)
- Retn (resistin)
- Runx1 (RUNX family transcription factor 1)
- Tp53 (tumor protein p53)
- Wt1 (WT1 transcription factor)
- Zfpm2 (zinc finger protein, multitype 2)

GO term: regulation of female gonad development
Any process that modulates the frequency, rate or extent of female gonad development.
Identifier: GO:2000194
Synonyms: regulation of ovarian development; regulation of ovary development
Parent terms: is a regulation of gonad development; is a regulation of multicellular organismal development
Regulates: regulates female gonad development
Child terms with annotated genes: negative regulation of female gonad development (4); positive regulation of female gonad development (3); regulation of progesterone secretion (5)
